Organism: Homo sapiens
Source: Harmonizome dataset DisGeNET Gene-Disease Associations
Set type: disease
Association: gene-disease associations curated from genetic association studies
Measurement: genetic association by data aggregation from genome-wide association and other genetic association studies

Genes (9):
- ALB (albumin)
- ALPL (alkaline phosphatase, biomineralization associated)
- COL4A3 (collagen type IV alpha 3 chain)
- ESR1 (estrogen receptor 1)
- FBLN1 (fibulin 1)
- GJA1 (gap junction protein alpha 1)
- IGF1 (insulin like growth factor 1)
- PTH (parathyroid hormone)
- PTHLH (parathyroid hormone like hormone)

Gene set: Osteoblastic Osteosarcoma
Link: https://www.disgenet.org/browser/0/1/0/C1704328
